Disease: Cornelia de Lange syndrome 2
Species: Saccharomyces cerevisiae S288C
Database: Alliance of Genome Resources disease annotations
Description: A Cornelia de Lange syndrome that has material basis in a mutation in the SMC1A gene, which encodes a subunit of the cohesin complex, on chromosome Xp11.
Identifier: DOID:0080506
Synonyms: CDLS2
Parent terms: is a X-linked dominant disease; is a Cornelia de Lange syndrome
Evidence codes: IEA electronic annotation; IMP mutant phenotype; ISS sequence or structural similarity

Associated genes (1):
- SMC1 (cohesin subunit SMC1): implicated via orthology, IEA based on SMC1 (Dme), SMC1A (Hsa) | implicated, IMP PMID:37650609; ISS based on SMC1A (Hsa) PMID:37650609
